SPIPERONE
Homo sapiens, DGIdb

Targets (18):
- ADRA1A (adrenoceptor alpha 1A): inhibitor; GuideToPharmacology
- ADRA1B (adrenoceptor alpha 1B): inhibitor; GuideToPharmacology
- ADRA1D (adrenoceptor alpha 1D): inhibitor; GuideToPharmacology
- AR (androgen receptor): DTC
- CYP2C19 (cytochrome P450 family 2 subfamily C member 19): DTC
- CYP2D6 (cytochrome P450 family 2 subfamily D member 6 (gene/pseudogene)): DTC
- DRD1 (dopamine receptor D1): inhibitor; DTC, GuideToPharmacology
- DRD3 (dopamine receptor D3): inhibitor; GuideToPharmacology
- DRD4 (dopamine receptor D4): inhibitor; GuideToPharmacology
- DRD5 (dopamine receptor D5): inhibitor; GuideToPharmacology
- HIF1A (hypoxia inducible factor 1 subunit alpha): DTC
- HTR1A (5-hydroxytryptamine receptor 1A): inhibitor; GuideToPharmacology
- HTR1D (5-hydroxytryptamine receptor 1D): inhibitor; GuideToPharmacology
- HTR2A (5-hydroxytryptamine receptor 2A): inhibitor; GuideToPharmacology
- HTR2B (5-hydroxytryptamine receptor 2B): inhibitor; GuideToPharmacology
- HTR2C (5-hydroxytryptamine receptor 2C): inhibitor; GuideToPharmacology
- HTR7 (5-hydroxytryptamine receptor 7): inhibitor; GuideToPharmacology
- NFE2L2 (NFE2 like bZIP transcription factor 2): DTC
